Thromboxane A2 receptor (TBXA2R)
Therapeutic Target Database, successful target

Gene: TBXA2R
Synonyms: TXA2-R; TXA2 receptor; Prostanoid TP receptor
Class: GPCR rhodopsin
Function: The activity of this receptor is mediated by a G-protein that activates a phosphatidylinositol-calcium second messenger system. In the kidney, the binding of TXA2 to glomerular TP receptors causes intense vasoconstriction. Activates phospholipase C. Isoform 1 activates adenylyl cyclase. Isoform 2 inhibits adenylyl cyclase. Receptor for thromboxane A2 (TXA2), a potent stimulator of platelet aggregation.

Drugs by highest clinical status
Approved: Ridogrel (binder); Alprostadil (modulator)
Phase 4: LAROPIPRANT (inhibitor)
Phase 2/3: Ramatroban (antagonist)
Phase 2: TAK-128 (modulator); Ifetroban sodium (antagonist); Ifetroban; KP-496 (modulator); FK-070 (modulator)
Phase 1: BIBV 308 (antagonist); DT-TX-30 (antagonist); YM-57158 (modulator); G-619 (modulator)
Clinical trial: PGF2alpha (agonist)
Discontinued in Preregistration: Domitroban (antagonist)
Discontinued in Phase 3: DALTROBAN (inhibitor); Seratrodast (antagonist); Terutroban sodium (antagonist)
Discontinued in Phase 2: SQ-30741 (antagonist); Linotroban (antagonist); Z-335 (antagonist); ICI-192605 (antagonist)
Discontinued in Phase 1: KT2-962 (antagonist); KW-3635 (antagonist); CGS-22652 (modulator)
Terminated: Vapiprost (modulator); Sulotroban (modulator); L-657925 (inhibitor); ZT-386 (modulator); ON-579 (modulator); SQ-33961 (modulator); UP-116-77 (modulator)
Investigative: U-44069 (inhibitor); SQ-29548 (inhibitor); PGH2 (agonist); [125I]BOP (agonist); AGN 191976 (agonist); AGN192093 (agonist); [125I]PTA-OH (antagonist); [125I]SQ-29548 (antagonist); EP 171 (agonist); SQ 26655 (agonist); S 18204 (modulator); [125I]SAP (antagonist); ONO-8809 (antagonist); ONO-3708 (antagonist); 10,10-difluoro TXA2 (agonist); I-SAP (antagonist); BM-573 (inhibitor); carbocyclic thromboxane A2 (agonist); STA2 (agonist); AH23848 (antagonist); fluprostenol (agonist); I-BOP (agonist); cloprostenol (agonist); butaprost (free acid form) (agonist); M&B 28767 (agonist); carbacyclin (agonist); U46619 (agonist)
